Organism: Homo sapiens
Source: Harmonizome dataset DepMap CRISPR Gene Dependency
Set type: cell line
Association: gene-cell line associations by sensitivity of cell line to gene knockdown
Measurement: relative cell proliferation

Genes (239):
ITFG1, OR4L1, AMER1, GATA6, HYCC2, OR5V1, TRIB1, HES1, RBM47, ID2, MPZL2, JUP, OR52A1, SLC13A2, AXIN2, PPARG, RXRA, MBD3, OR9A4, CILP2, THAP7, KCNT2, ZCCHC7, OSBPL9, FUT7,
MAP2K1, ONECUT2, GARRE1, TMIGD3, CDH1, FOXA1, TCF7L2, OR51V1, CCDC25, ATG10, OR10A5, HRH3, ARHGEF35, OR10G8, CRYM, TMEM11, LCOR, OR52N4, BRAF, OR6X1, OR51T1, FUZ, KBTBD2, OSBP2, IRS1,
MAFA, STK40, KRTAP4-4, KLHL38, DEFB121, AGR2, HRC, MAGT1, TYW2, OSGEPL1, OR2V2, UBL4B, MED13, ODAD1, GAMT, ATP2B1, PACSIN2, LELP1, TNFRSF18, FKBPL, TTC7A, OR4D1, PPP1R1B, KCNE3, WFIKKN2,
DUSP8, MAP9, CYP2E1, CTNNB1, OR8S1, TAFA3, PIGN, ASPM, OR4D10, PNMT, MUC6, MMP19, SIN3B, ACAD11, APC, HBD, LRRC3C, ARL1, PIPOX, LGALS12, NCSTN, SLN, CYB5R4, MT1G, KCNN3,
HAPLN4, PATE2, PHF8, PIAS1, RARG, HNF1B, DNAAF11, TENT4B, FOXB2, OR8A1, JTB, ZBTB7A, ASH2L, TMEM187, RWDD2A, ATP2B2, MED23, HSPA13, GAGE12H, SOX9, COP1, TMEM131, DPH5, PF4, MT1X,
CCDC51, CD96, S100Z, METTL2A, SLC20A1, DNTT, MT1A, STT3B, SYN3, PTBP2, CD276, KCNN1, IFITM2, PCNT, FAM117B, ZNF410, TEX46, OR2L13, OR2B2, NES, ANKHD1, GATAD2B, CHIA, XCL2, ERBB2,
GID4, MTX2, RB1CC1, CHST13, ADAP2, DET1, IGF1R, SLC12A7, PPM1J, MEP1A, PSG4, TOMM70, LEMD2, FASN, SACK1A, MPHOSPH6, GPR55, PDE12, PTDSS1, TMEM242, PIGQ, SCARF2, HEATR3, PHTF1, OR5T2,
OR2T4, KLK1, TRIM49D1, ZMYND8, SRCIN1, POU2F1, PRICKLE2, GP1BB, ZNF787, TMEM70, PCYOX1, UBE2J2, AHCYL2, FERMT1, DNAJB4, VPS53, HOMER3, POLR3D, PGPEP1, PTP4A3, SAMD4B, RABIF, NME6, ARHGAP25, GPR45,
ZNF644, LIMD1, FDX1, RAB34, NDUFA3, ZFAND2B, IL1RAPL1, EIPR1, SYNJ2BP, NECTIN3, BCL9L, OR51E2, SIGLEC11, MTARC2, ZNF318, RNF215, IGSF10, CISD1, OR52D1, HCCS, SREBF1, PRMT9, OR51S1, EFNA3, CSF2,
TOM1L2, OR52K1, SAFB, BAZ1B, MATR3, YAP1, STXBP3, SLC7A4, PPP6C, PRR12, GDPD2, INTS10, FZD2, NDUFA9

Gene list: HT29
Colon Adenocarcinoma cell line (Cancer Dependency Map)
Link: https://depmap.org/portal/cell_line/ACH-000552
